Compound: PD080763
Species: Homo sapiens
Database: Probes & Drugs

Targets (6):
- PRSS1 (serine protease 1): biochemical pActivity 6.58
- PRSS3 (serine protease 3): biochemical pActivity 6.58
- PRSS2 (serine protease 2): biochemical pActivity 6.58
- F2 (coagulation factor II, thrombin): biochemical pActivity 5.61
- F10 (coagulation factor X): biochemical pActivity 7.36
- ST14 (ST14 transmembrane serine protease matriptase): biochemical pActivity 9.0
